GOBP_T_CELL_SELECTION
Homo sapiens, MSigDB 2026.2.Hs, GO biological process

T cell selection

Exact source: GO:0045058

Members (64):
JAG2, GLI3, IL6ST, STAT5A, LGALS1, SLAMF6, TOX, TBX21, PSMB11, IL23A, MTOR, PSMB3, CD3D, PTPN2, BTNL8, IL23R, CD1D, FOXP3, PSMA5, IRF4, CD3G, IL12RB1, PSMA2, PSMB4, PSMB1,
CD4, JAK3, IL6R, SPN, PSMA4, STAT3, LOXL3, JAK1, IL6, RHOA, ZFPM1, CD74, PSMA3, EP300, PSMB2, NFATC3, PSMA1, PSMB10, BRD2, CTSL, BRD4, BATF, PSMA6, CCR7, OPA1,
CD3E, SOCS3, FOXN1, PSMB9, THEMIS, TNFSF18, CD69, PSMA7, ZAP70, LY9, AIRE, IL12B, SHH, BTNL3
